Rhizoctonia solani: curated Gene Ontology annotations
Source: UniProt-GOA
Evidence codes: EXP inferred from experiment; IDA direct assay

chitin binding (molecular function, GO:0008061)
- RSOLAG22IIIB_04067 (LysM domain-containing protein): enables, IDA PMID:31076860

receptor decoy activity (molecular function, GO:0140319)
- RSOLAG22IIIB_04067: enables, IDA (part of effector-mediated suppression of host pattern-triggered immunity signaling) PMID:31076860

effector-mediated suppression of host pattern-triggered immunity signaling (biological process, GO:0140423)
- RSOLAG22IIIB_04067: involved in, EXP PMID:31076860

extracellular region (cellular component, GO:0005576)
- RSOLAG22IIIB_04067: located in, IDA PMID:31076860
